Disease: neural tube defect
Species: Rattus norvegicus
Database: Rat Genome Database disease ontology annotations
Description: A physical disorder characterized by incomplete closure of the neural tube.
Identifier: DOID:0080074
Synonyms: Acrania; acranias; craniorachischises; Craniorachischisis; developmental neural tube defects; Diastematomyelia
Parent terms: is a physical disorder; is a Nervous System Malformations
Child terms with annotated genes: parietal foramina (3); myelomeningocele (11); anencephaly (16); spina bifida (72); Encephalocele (30); Arnold-Chiari Malformation (26); Folate-Sensitive Neural Tube Defects (4)
Evidence codes: ISO sequence orthology; ISS sequence or structural similarity

Genes annotated directly (49):
- Pard3 (par-3 family cell polarity regulator): ISO from ClinVar PMID:27925688
- Mthfd1l (methylenetetrahydrofolate dehydrogenase (NADP+ dependent) 1-like): ISO PMID:23267094; ISS from MouseDO | susceptibility, ISO PMID:19777576
- Fuz (fuzzy planar cell polarity protein): ISO from CTD; ISO from ClinVar PMID:25741868 | susceptibility, ISO from OMIM
- Rad9b (RAD9 checkpoint clamp component B): ISO from ClinVar
- Mthfd1 (methylenetetrahydrofolate dehydrogenase, cyclohydrolase and formyltetrahydrofolate synthetase 1): ISO from CTD PMID:12384833; ISO PMID:16315005 | susceptibility, ISO PMID:25524527
- Ins2 (insulin 2): ISO from CTD PMID:19446573
- Sult1a1 (sulfotransferase family 1A member 1): ISO from CTD PMID:24307569
- Alx3 (ALX homeobox 3): ISO from CTD PMID:20534379
- Grhl3 (grainyhead-like transcription factor 3): ISO from CTD PMID:6635991
- Por (cytochrome p450 oxidoreductase): ISO PMID:11742006
- Cecr2 (CECR2, histone acetyl-lysine reader): ISO from CTD PMID:15640247
- Zic5 (Zic family zinc finger 5): ISO from CTD PMID:15136147
- Zic2 (Zic family zinc finger 2): ISO from GAD PMID:15118671; ISO from CTD PMID:15136147
- Mthfr (methylenetetrahydrofolate reductase): ISO from CTD PMID:23056169; ISS from MouseDO | susceptibility, ISO PMID:8826441
- Gli3 (GLI family zinc finger 3): ISO from CTD PMID:16359493
- Ski (Ski proto-oncogene): ISO from CTD PMID:9284043
- Ifng (interferon gamma): ISO from CTD PMID:17075842
- Ghrl (ghrelin and obestatin prepropeptide): ISO from CTD PMID:17400914
- Spint2 (serine peptidase inhibitor, Kunitz type, 2): ISO from CTD PMID:24722141
- Kdm5b (lysine demethylase 5B): ISO from ClinVar
- Ehmt1 (euchromatic histone lysine methyltransferase 1): ISO from ClinVar PMID:28492532
- Gldc (glycine decarboxylase): ISO PMID:25736695
- Cited2 (Cbp/p300 interacting transactivator with ED-rich tail 2): ISO PMID:11823447
- Mlf1 (myeloid leukemia factor 1): ISO PMID:15659732
- Adnp (activity-dependent neuroprotector homeobox): ISO PMID:15886480
- Scrib (scribble planar cell polarity protein): ISO from ClinVar PMID:25741868
- Prss8 (serine protease 8): ISO from CTD PMID:24722141
- Npy1r (neuropeptide Y receptor Y1): ISO from CTD PMID:17400914
- Cbs (cystathionine beta synthase): ISO PMID:12649066
- Kdm2b (lysine demethylase 2B): ISO PMID:21220025
- Tbxt (T-box transcription factor T): ISO from CTD; ISO from OMIM; ISO from ClinVar PMID:15449172
- Kat2a (lysine acetyltransferase 2A): ISO PMID:17325035
- Folr1 (folate receptor alpha): ISO from CTD PMID:15800851
- Csf2 (colony stimulating factor 2): ISO from CTD PMID:17075842
- Nat2 (N-acetyltransferase 2): ISO from CTD PMID:20641098
- Slc2a2 (solute carrier family 2 member 2): ISO PMID:17235524
- Sall4 (spalt-like transcription factor 4): ISO PMID:18818376
- Ambra1 (autophagy and beclin 1 regulator 1): ISO from ClinVar
- Arl13b (ARF like GTPase 13B): ISO PMID:17488627
- Vangl2 (VANGL planar cell polarity protein 2): ISO from OMIM; ISO from CTD PMID:2373757; ISO from ClinVar PMID:25741868; 1 more
- Pax3 (paired box 3): ISO from CTD PMID:12739027; ISS from MouseDO
- Lrp6 (LDL receptor related protein 6): ISS from MouseDO
- Npm1 (nucleophosmin 1): ISO PMID:15659732
- Bhmt (betaine-homocysteine S-methyltransferase): ISO from CTD PMID:17035141
- Pyy (peptide YY): ISO from CTD PMID:17400914
- Rrm1 (ribonucleotide reductase catalytic subunit M1): ISO from CTD PMID:10716750
- Folr2 (folate receptor beta): ISO from CTD PMID:11749123
- Vangl1 (VANGL planar cell polarity protein 1): ISO from OMIM; ISO from CTD PMID:17409324; ISO from ClinVar PMID:19319979
- Cyp1a2 (cytochrome P450, family 1, subfamily a, polypeptide 2): ISO from CTD PMID:20641098

Shown not to apply (1):
- Cbs : no association, ISO PMID:12649066

Further genes annotated to more specific terms (128):
Dlc1, Pik3r1, Mtrr, Set, Pak2, Frem1, Cep290, Aldh1a2, Cplane1, Crebbp, Gli2, Tmem216, Runx1, B9d1, Ash1l, Scn1a, Ogt, Sod2, Slc2a1, Trim36, Alx1, Apaf1, Nuak2, Notch3, Nadsyn1,
Pik3ca, Sod1, Chrna7, Pten, Tctn1, Zfp469, Pdgfra, Efna5, Tmem218, Hdac2, Hecw2, Chchd10, Mtr, Itgb1, Zbtb16, Dnmt3a, Pibf1, Wbp11, Kif1a, Slc19a1, Szt2, Pcmt1, Gli1, Slc6a3, Nono,
Mks1, Flvcr2, Suz12, Ccl2, Tmem67, Ppm1d, Tuba1a, Leo1, Fgfr2, Bmp2, Pcyt1a, Col18a1, Nde1, Dnai3, Efemp1, Btd, Megf8, Rlig1, Pde6a, Kmt5b, Syngap1, Larp7, Braf, Actl6b, Col6a5,
Fkbp8, Med13l, Carm1, Vars2, Erf, Tmem17, Actl6a, Haao, Scn2a, Arid1b, Pon1, Camta1, Cfl1, Fto, Map2k2, Tctn2, Dpf2, Myo15a, Tmem67<wpk>, Nkx2-8, Alx4, Trpv4, Gnb2, Txn2, Usp9x,
Rpgrip1l, Wdr81, Gfap, Pcsk5, Setd2, Foxp1, Rnf2, Rere, Slc25a1, Tmem107, Slc16a2, Cc2d2a, Chka, B9d2, Nfia, Lmo4, Ptpn11, Kif14, Msx2, Ryr1, Mecp2, Apex1, Phip, Cep55, Ubr5,
Cyp26a1, Ptch1, Cdx2
